Organism: Bos taurus
Source: Gene Ontology annotations
Aspect: biological process
Evidence codes: IBA biological aspect of ancestor; IEA electronic annotation

Genes annotated directly (2):
- ATAD5 (ATPase family AAA domain containing 5): involved in, IEA
- DONSON: involved in, IBA

Further genes annotated to more specific terms (13):
BRCA2, RAD51, MCM6, MCM3, POLA1, DNA2, CDT1, CDC45, LIG1, GINS1, RTEL1, RECQL5, PCNA

GO term: nuclear DNA replication
The DNA-dependent DNA replication that occurs in the nucleus of eukaryotic organisms as part of the cell cycle.
Identifier: GO:0033260
Synonyms: DNA replication involved in S phase; DNA replication involved in S-phase; nuclear cell cycle DNA replication
Parent terms: is a cell cycle DNA replication
Child terms with annotated genes: pre-replicative complex assembly involved in nuclear cell cycle DNA replication (1); telomere maintenance via semi-conservative replication (3); DNA replication preinitiation complex assembly (2); nuclear cell cycle DNA replication initiation (3); DNA strand elongation involved in nuclear cell cycle DNA replication (1); mitotic DNA replication (11)
